# h- specific sterility

Organism: Schizosaccharomyces pombe
Source: PomBase single-locus phenotype annotations

A cellular process phenotype in which conjugation does not occur in cells of the h- mating type.

Genes whose perturbation gives this phenotype (4):
- mat1-Mc (M-specific transcription factor Mc): mat1-Mcdelta (deletion, Other) PMID:7651414
- mam2 (pheromone p-factor receptor Mam2): mam2delta (deletion, cell growth assay) PMID:24727291
- mam4 (protein-S isoprenylcysteine O-methyltransferase Mam4): mam4delta (deletion, microscopy) PMID:9032282
- mam1 (M-factor transmembrane transporter Mam1): mam1delta (deletion, cell growth assay) PMID:9191268; mam1delta (deletion, cell growth assay) PMID:24727291; mam1delta (deletion, microscopy) PMID:9236781

Identifier: FYPO:0003847
Synonyms: h--specific sterility; h-minus-specific sterility
Parent terms: is a sterile
